Acanthamoeba polyphaga mimivirus: curated Gene Ontology annotations
Source: UniProt-GOA
Evidence codes: IDA direct assay; IMP mutant phenotype; IPI physical interaction; ISS sequence or structural similarity

methionyl-tRNA aminoacylation (biological process, GO:0006431)
- MARS (Methionine--tRNA ligase): involved in, IDA PMID:17855524

tyrosyl-tRNA aminoacylation (biological process, GO:0006437)
- YARS (Tyrosine--tRNA ligase): involved in, IDA PMID:17855524

ATP binding (molecular function, GO:0005524)
- YARS: enables, IDA PMID:17855524

L-tyrosine binding (molecular function, GO:0072545)
- YARS: enables, IDA PMID:17855524

NADP binding (molecular function, GO:0050661)
- DHCR7 (Probable 7-dehydrocholesterol reductase): enables, ISS

UDP-glucose 4,6-dehydratase activity (molecular function, GO:0050377)
- MIMI_R141 (UDP-D-glucose 4,6-dehydratase): enables, IDA PMID:32083779

dTDP-glucose 4,6-dehydratase activity (molecular function, GO:0008460)
- MIMI_R141: enables, IDA PMID:32083779

glucosamine 6-phosphate N-acetyltransferase activity (molecular function, GO:0004343)
- MIMI_L316 (Probable glucosamine 6-phosphate N-acetyltransferase): enables, ISS

identical protein binding (molecular function, GO:0042802)
- YARS: enables, IPI with UniProtKB:Q5UPJ7 PMID:23384724
- MIMI_R135 (Putative GMC-type oxidoreductase R135): enables, IPI with UniProtKB:Q5UPL2 PMID:25982526

mRNA 5'-triphosphate monophosphatase activity (molecular function, GO:0140818)
- MIMI_R382 (Probable mRNA-capping enzyme): enables, ISS

metallopeptidase activity (molecular function, GO:0008237)
- MIMI_R519 (Zinc metalloproteinase R519): enables, IDA PMID:36453900

methionine-tRNA ligase activity (molecular function, GO:0004825)
- MARS: enables, IDA PMID:17855524

protein homodimerization activity (molecular function, GO:0042803)
- YARS: enables, IDA PMID:17855524

tyrosine-tRNA ligase activity (molecular function, GO:0004831)
- YARS: enables, IDA PMID:17855524

uracil DNA N-glycosylase activity (molecular function, GO:0004844)
- UNG (Probable uracil-DNA glycosylase): enables, IDA PMID:28763516; enables, IMP PMID:28763516
